# Slc38a9

Organism: Mus musculus
Source: miEAA, miRTarBase mature

microRNAs (3):
mmu-miR-425-5p, mmu-miR-489-3p, mmu-miR-878-3p
